# focal segmental glomerulosclerosis 6

Organism: Homo sapiens
Source: Rat Genome Database disease ontology annotations
Evidence codes: IAGP association of genotype and phenotype

A focal segmental glomerulosclerosis that has material basis in an autosomal recessive mutation of the MYO1E gene on chromosome 15q22.2.

Genes annotated directly (1):
- MYO1E (myosin IE): IAGP from ClinVar; IAGP from OMIM; IAGP from ClinVar PMID:21756023; 2 more

Identifier: DOID:0111131
Synonyms: FSGS6; MYO1E-RELATED CONDITION
Parent terms: is a autosomal recessive disease; is a focal segmental glomerulosclerosis
